Phenotype: abnormal organ of Corti morphology
Species: Mus musculus
Database: Mouse Genome Informatics, Mammalian Phenotype annotations of single-gene genotypes
Description: any structural anomaly associated with the highly specialized epithelium in the floor of the ductus cochlearis; also referred to a spiral organ (organum spirale), or acoustic papilla
Identifier: MP:0000042
Synonyms: abnormal spiral organ morphology
Parent terms: is a abnormal scala media morphology
Child terms with annotated genes: organ of Corti degeneration (56); absent organ of Corti (5); abnormal cochlear hair cell morphology (210); abnormal organ of Corti supporting cell morphology (43); abnormal patterning of the organ of Corti (2); abnormal cuticular plate morphology (2); abnormal tunnel of Corti morphology (10)

Genes whose perturbation gives this phenotype (48):
- Tshr (thyroid stimulating hormone receptor): Tshr<hyt>/Tshr<hyt> PMID:10575115
- Fgfr3 (fibroblast growth factor receptor 3): Fgfr3<tm1Dor>/Fgfr3<tm1Dor> PMID:8630492; Fgfr3<tm1.1Aomw>/Fgfr3<tm1.1Aomw> PMID:18818193; Fgfr3<tm1.1Aomw>/Fgfr3<+> PMID:18818193; 1 more
- Spry2 (sprouty RTK signaling antagonist 2): Spry2<tm1.1Mrt>/Spry2<tm1.1Mrt> PMID:15809037
- Ildr1 (immunoglobulin-like domain containing receptor 1): Ildr1<tm1(KOMP)Wtsi>/Ildr1<tm1(KOMP)Wtsi> PMID:25822906; Ildr1<Gt(D178D03)Wrst>/Ildr1<Gt(D178D03)Wrst> PMID:25217574
- Thrb (thyroid hormone receptor beta): Thrb<tm1Df>/Thrb<tm1Df> PMID:11739587; Thrb<tm1.1Syc>/Thrb<tm1.1Syc> PMID:12382103
- Wbp2 (WW domain binding protein 2): Wbp2<tm2a(EUCOMM)Wtsi>/Wbp2<tm2a(EUCOMM)Wtsi> PMID:26881968
- Tmprss3 (transmembrane protease, serine 3): Tmprss3<m1Ingm>/Tmprss3<m1Ingm> PMID:21454591
- Cmah (cytidine monophospho-N-acetylneuraminic acid hydroxylase): Cmah<tm1Ykoz>/Cmah<tm1Ykoz> PMID:17420276
- Fzd4 (frizzled class receptor 4): Fzd4<tm1Nat>/Fzd4<tm1Nat> PMID:15035989
- Col11a1 (collagen, type XI, alpha 1): Col11a1<cho>/Col11a1<cho> PMID:1952599
- Espn (espin): Espn<je>/Espn<je> PMID:6871029
- Fgfr1 (fibroblast growth factor receptor 1): Fgfr1<tm2Jrt>/Fgfr1<tm2Jrt> PMID:12194867
- Cldn9 (claudin 9): Cldn9<nmf329>/Cldn9<nmf329> PMID:19696885
- Myo7a (myosin VIIA): Myo7a<sh1>/Myo7a<sh1> PMID:6627025
- Pax2 (paired box 2): Pax2<tm1Pgr>/Pax2<tm1Pgr> PMID:15242798
- Marveld2 (MARVEL (membrane-associating) domain containing 2): Marveld2<tm1.1Sria>/Marveld2<tm1.1Sria> PMID:23979167
- Pou4f3 (POU domain, class 4, transcription factor 3): Pou4f3<tm1Rsd>/Pou4f3<tm1Rsd> PMID:8637595; Pou4f3<tm1Xia>/Pou4f3<tm1Xia> PMID:12585968
- Psap (prosaposin): Psap<tm1Suz>/Psap<tm1Suz> PMID:17167097
- Ror2 (receptor tyrosine kinase-like orphan receptor 2): Ror2<tm1Ymi>/Ror2<tm1Ymi> PMID:18606138
- Hoxb2 (homeobox B2): Hoxb2<tm3.2Fmr>/Hoxb2<tm3.2Fmr> PMID:23408898
- Cdkn1b (cyclin dependent kinase inhibitor 1B): Cdkn1b<tm1Mlf>/Cdkn1b<tm1Mlf> PMID:10079221
- Acan (aggrecan): Acan<cmd>/Acan<cmd> PMID:1952601
- Ptpn11 (protein tyrosine phosphatase, non-receptor type 11): Ptpn11<tm4.2Bgn>/Ptpn11<+> PMID:21339643
- S1pr2 (sphingosine-1-phosphate receptor 2): S1pr2<stdf>/S1pr2<stdf> PMID:27383011
- Bmp4 (bone morphogenetic protein 4): Bmp4<tm1Blh>/Bmp4<+> PMID:17275231
- Pax8 (paired box 8): Pax8<tm1Pgr>/Pax8<tm1Pgr> PMID:17376978
- Scrib (scribbled planar cell polarity): Scrib<m51206BHubr>/Scrib<m51206BHubr> PMID:20215345
- Atp6v1b1 (ATPase, H+ transporting, lysosomal V1 subunit B1): Atp6v1b1<vtx>/Atp6v1b1<vtx> PMID:28934385
- Gy (gyro deletion region): Gy/Y PMID:3460077
- Slc44a2 (solute carrier family 44, member 2): Slc44a2<tm1.2Tec>/Slc44a2<tm1.2Tec> PMID:26463873; Slc44a2<tm1.2Tec>/Slc44a2<+> PMID:26463873
- Kit (Kit proto-oncogene receptor tyrosine kinase): Kit<W-v>/Kit<W-v> PMID:5473311
- Vangl2 (VANGL planar cell polarity 2): Vangl2<Lp>/Vangl2<Lp> PMID:16116426
- Cys1 (cystin 1): Cys1<cpk>/Cys1<+> PMID:1952600
- Cdh23 (cadherin related 23 (otocadherin)): Cdh23<Jera>/Cdh23<Jera> PMID:21689626; Cdh23<v-bus>/Cdh23<v-bus> PMID:8790740
- Atp2b2 (ATPase, Ca++ transporting, plasma membrane 2): Atp2b2<tm1Ges>/Atp2b2<tm1Ges> PMID:9668038; Atp2b2<tm1Ges>/Atp2b2<+> PMID:9668038
- Lama2 (laminin, alpha 2): Lama2<dy>/Lama2<dy> PMID:12126936
- Jag1 (jagged 1): Jag1<Mhdahtu>/Jag1<+> PMID:11259677
- Pcdh15 (protocadherin 15): Pcdh15<av-5J>/Pcdh15<av-5J> PMID:15811708; Pcdh15<av>/Pcdh15<av> PMID:5093631
- Casp3 (caspase 3): Casp3<tm1Flv>/Casp3<tm1Flv> PMID:11251216
- Gbx2 (gastrulation brain homeobox 2): Gbx2<tm1.1Mrt>/Gbx2<tm1.1Mrt> PMID:15829521
- Sec24b (SEC24 homolog B, COPII coat complex component): Sec24b<krb>/Sec24b<krb> PMID:20215345
- Fgf20 (fibroblast growth factor 20): Fgf20<tm1.1Dor>/Fgf20<tm1.1Dor> PMID:22235191
- Slc12a2 (solute carrier family 12, member 2): Slc12a2<tm1Dlp>/Slc12a2<tm1Dlp> PMID:10369265; Slc12a2<tm2Bhk>/Slc12a2<tm2Bhk> PMID:11377879
- cosa: cosa/cosa PMID:11769544
- Cachd1 (cache domain containing 1): Cachd1<em1Kjn>/Cachd1<em1Kjn> PMID:34388681
- Myo15a (myosin XVA): Myo15a<sh2>/Myo15a<sh2>
- Naglu (alpha-N-acetylglucosaminidase (Sanfilippo disease IIIB)): Naglu<tm1Efn>/Naglu<tm1Efn> PMID:17712420
- Slc26a4 (solute carrier family 26, member 4): Slc26a4<pdsm>/Slc26a4<pdsm>

Further genes annotated to more specific terms (170):
Actb, Actg1, Adgrv1, Alg10, Ap1g1, Ap3d1, Apoe, Atoh1, Atp8b1, Baiap2l2, Barhl1, Bbs1, Bbs4, Bdnf, Bsn, Cacna1d, Calca, Cc2d2a, Cdc14a, Cdkn2d, Celsr1, Chd7, Chrna10, Chrna9, Cib2,
cir, Cldn11, Cldn14, Clic5, Clrn1, Cm, Cobl, Crsl, Dchs1, Dvl3, Ednrb, Elmod1, Elmod3, Emx2, Eps8, Eps8l2, Ercc1, Ercc6, Ercc8, Espnl, Esr2, Eya1, Fat4, Fbxo2, Fscn2,
Gabra5, Gabrb2, Gabrb3, Gas2, Gata3, Gfi1, Gjb6, Gpsm2, Gpx1, Grid1, Grxcr1, Grxcr2, Gsdme, Hes1, Hes5, Hgf, Hr, Idua, Igf1r, Insc, Jag2, Kcne1, Kcnj10, Kcnma1, Kcnq1,
Kcnq4, Klc2, Klhl18, Lhfpl5, Lmx1a, Loxhd1, Lrp6, Lrrn1, m12Anu, Map3k1, Mcoln3, Mctp1, Mif, Mir96, Mitf, mix, Mkks, Mks1, Mpv17, Msrb3, Myo3a, Myo6, Ndp, Nfkb1, Ngfr,
nmf118, Nog, Notch1, Nptn, Nr2f1, Ntrk2, Ntrk3, Ocm, Osbpl2, Otof, P2rx2, Pdzd7, Phex, Pknox2, Pls1, Polg, Pou1f1, Pou3f4, Ppip5k2, Prickle1, Ptk7, Ptprq, pvt, rda, Rdx,
Rest, Ripor2, Ror1, Scarb2, Six1, Slc12a6, Slc12a7, Slc17a8, Slc19a2, Slc1a3, Slc25a13, Slc26a5, Slc4a7, Slc7a14, Slc7a8, Slitrk6, Smpx, Sod1, Sox2, Srrm4, Strc, Sun1, Syne4, Synj2, Tbx1,
Tecta, Thra, Tmc1, Tmem43, Tmem63b, Tmie, Tmtc4, Tomt, Tprn, Triobp, Tub, Ucn, Ush1c, Ush1g, Ush2a, Usp53, Vangl1, Wdpcp, Wfs1, Whrn
